Organism: Homo sapiens
Source: Enrichr library DisGeNET
Set type: genes associated with a disease
Resource: https://www.disgenet.org

Genes (21):
- BCL2 (BCL2 apoptosis regulator)
- CALCA (calcitonin related polypeptide alpha)
- CCDC6 (coiled-coil domain containing 6)
- CHL1 (cell adhesion molecule L1 like)
- F9 (coagulation factor IX)
- MIR127 (microRNA 127)
- MIR154 (microRNA 154)
- MIR183 (microRNA 183)
- MIR21 (microRNA 21)
- MIR224 (microRNA 224)
- MIR323A (microRNA 323a)
- MIR370 (microRNA 370)
- MIR375 (microRNA 375)
- MT1A (metallothionein 1A)
- NTRK1 (neurotrophic receptor tyrosine kinase 1)
- PTCH1 (patched 1)
- RET (ret proto-oncogene)
- SDHD (succinate dehydrogenase complex subunit D)
- TAS2R38 (taste 2 receptor member 38)
- TENM1 (teneurin transmembrane protein 1)
- TNC (tenascin C)

Set: Columnar Cell Hyperplasia of the Breast
